lysophosphatidic acid receptor activity
Rattus norvegicus, Gene Ontology annotations

Combining with the phospholipid derivative lysophosphatidic acid, and transmitting the signal across the membrane by activating an associated G-protein.

Identifier: GO:0070915
Synonyms: LPA receptor activity
Parent terms: is a bioactive lipid receptor activity
Aspect: molecular function
Evidence codes: IBA biological aspect of ancestor; IEA electronic annotation; ISO sequence orthology; ISS sequence or structural similarity

Genes annotated directly (5):
- Lpar1 (lysophosphatidic acid receptor 1): enables, IEA; ISS; IBA; ISO
- Lpar2 (lysophosphatidic acid receptor 2): enables, IEA
- Lpar3 (lysophosphatidic acid receptor 3): enables, IEA
- Lpar4 (lysophosphatidic acid receptor 4): enables, IBA; ISO
- Lpar6 (lysophosphatidic acid receptor 6): enables, IBA
